Organism: Danio rerio
Source: Alliance of Genome Resources disease annotations
Evidence codes: IEA electronic annotation

Associated genes (4):
- hbl1 (hexose-binding lectin 1): implicated via orthology, IEA based on MBL2 (Hsa)
- hbl2 (hexose-binding lectin 2): implicated via orthology, IEA based on MBL2 (Hsa)
- hbl4 (hexose-binding lectin 4): implicated via orthology, IEA based on MBL2 (Hsa)
- mbl2 (mannose binding lectin 2): implicated via orthology, IEA based on MBL2 (Hsa)

Disease: cryptosporidiosis
A coccidiosis that involves a parasitic protozoan infection of the intestine of humans and a wide range of animals caused by Cryptosporidium species, through contaminated water and food, The symptoms include watery diarrhea, dehydration, weight loss, abdominal pain, fever, nausea and vomiting. Cryptosporidium infections have also been found in other digestive tract organs, the lungs, and conjunctiva. Immunocompromised persons are at greater risk of developing the infection.
Identifier: DOID:1733
Synonyms: cryptosporidial gastroenteritis; cryptosporidioses; infection by Cryptosporidium; intestinal cryptosporidiosis
Parent terms: is a coccidiosis; is a Parasitic Intestinal Diseases; is a Protozoan Infections, Animal
